# primary autosomal recessive microcephaly 30

Organism: Saccharomyces cerevisiae S288C
Source: Alliance of Genome Resources disease annotations
Evidence codes: IEA electronic annotation

A primary autosomal recessive microcephaly that is characterized by small head circumference, poor overall growth, and global developmental delay with variably impaired intellectual development and that has material basis in homozygous or compound heterozygous mutation in the BUB1 gene on chromosome 2q13.

Associated genes (1):
- BUB1 (protein kinase BUB1): implicated via orthology, IEA based on BUB1 (Hsa)

Identifier: DOID:0051041
Synonyms: MCPH30
Parent terms: is a autosomal recessive primary microcephaly
